Transcription factor: ZBTB18 (zinc finger and BTB domain containing 18)
Species: Homo sapiens
Database: ChEA3 tissue library, lymphatic
Content: genes co-expressed with the factor in samples of this tissue

Co-expressed genes (300):
USP7, DCAF16, KDM3B, RBM26, ZC3H11A, CTCF, RBM33, CHD1, SFPQ, PPP4R3A, CDK13, EDEM1, HNRNPH1, MSL2, DYRK1A, PTP4A2, SLAIN1, RBM27, PDE7A, ETS1, PRP4K, IKZF1, NIN, KDM4B, MBTD1,
TLK2, YTHDC1, GPC2, SCAF8, EPHB6, RBBP6, RUFY3, UHRF2, VHL, CD1C, MSI2, BCL11B, HP1BP3, PATZ1, PSIP1, NIPA1, MTMR1, CBFA2T3, SMAD4, ICE1, SP1, CEP95, POGZ, PLCL1, CCNT2,
KANSL1, TCF20, PWWP2A, SUZ12, THAP12, NSD2, PRKCB, FCMR, EPB41, ATXN7L1, TNRC6A, TRAV41, CDV3, ELK4, KMT5B, PCF11, TRBV20-1, GRAP2, ADORA2A, PUM2, PDS5A, TRBV12-3, SMPD3, DDX17, MDM4,
MEX3C, ZFP62, CNTRL, ZBED5, TAPT1, UBXN7, LY75, SCAI, ZNF12, MARF1, USP24, GRK3, ETV6, IKZF3, ANKHD1, UBP1, STRBP, RABEP1, FNBP4, APBB1IP, TRBV9, TTC24, LDLRAD4, SP3, ZNF709,
BMF, TIA1, CTD-2207O23.3, TMPO, SEPTIN9, MARCHF9, MTMR10, SF3B1, OGA, PM20D2, AFTPH, TRBV6-2, GAL3ST4, PLEKHF2, ZNF623, SSTR3, TRAV36DV7, ZBTB14, TRBV4-3, TRBV29-1, MED13L, TNRC6C, TRBV6-6, CD3G, TRAJ31,
TAF4B, ZNF439, TAF4, GLCCI1, CHMP7, ZC3H12D, RHBDD1, CTD-2245F17.3, MARK3, CEP85L, BAZ1A, PLEKHG2, BOD1L1, GGA2, WDR33, PPP2R3B, OBSCN, BAZ1B, C12orf42, ZNF101, FCHSD2, TRBV5-6, PTAR1, ZBTB25, TRAV39,
DGKE, CARF, GSDMB, TRBV30, ARID1A, ANKLE2, CARMIL2, TSC1, SECISBP2, TLR10, RP11-50I19.1, TCF3, RFX3, FBXW7, TMEM131L, HPS4, PAXIP1, ERCC5, TRAV12-3, BRWD3, PBX2, TRAV40, ANKRD11, SBF1, CEPT1,
AHSA2P, HNRNPD, TCF12, FAM53B, GOLGA3, CALN1, EXOSC6, TRBV12-4, SATB1, CELF1, CHRNA3, HNRNPUL1, TATDN2, MAP3K2, WAPL, PABPC1P7, CPSF7, TLE4, ZNF711, TUT4, GPCPD1, KCNA3, ZNF594, RUBCNL, SAFB2,
ICE2, PSME4, CD1E, CD1A, TRRAP, TRAV23DV6, PCMTD2, SETD2, GCNT4, RBM15B, ZNF264, ZC3H18, RAD21, ATP2A3, SMCHD1, MSL1, MOB1B, CD1B, CACTIN, PXYLP1, BANK1, RAG2, ZCCHC3, KDM3A, MED28,
ZNF431, ZMAT1, SELL, ZNF587, TRBC2, CD1D, CAMK4, CCR9, SETD1B, SMARCD1, ATL2, ELOVL4, PLEKHG1, TNKS2, ZNF496, ITPR2, TRBV1, SMG1, TOP2B, IL24, TRBV5-1, PARP15, RP11-488L18.4, RALGPS2, MARCHF1,
ZSCAN29, PURB, BRD7, CTB-133G6.1, GPR31, SMCR8, RNASEH2B, LMNB1, PDCD2, RBM6, SLC7A3, PAXBP1, RAB21, PHF10, SUDS3, FBXO11, NEU3, FAM78A, SIT1, TRBV7-1, CREBZF, TRAV26-2, LBH, MEF2D, PITPNM2,
TRBV4-1, CEP120, BRD9, ACIN1, SENP6, SIDT1, ZNF740, ZNF510, MAP4K2, CHD2, BTLA, C2CD5, BPTF, KHDC4, TMEM131, TRBV15, GJB6, ZNF329, PHF20L1, OSBPL11, PRPF8, CDKN1B, ATXN7L3, NLGN4X, BCL2
